# regulation of protein activation cascade

Organism: Canis lupus familiaris
Source: Gene Ontology annotations
Aspect: biological process
Evidence codes: IEA electronic annotation

Any process that modulates the frequency, rate or extent of protein activation cascade.

Genes annotated directly (1):
- RASAL2 (RAS protein activator like 2): involved in, IEA

Identifier: GO:2000257
Synonyms: regulation of protein activation pathway; regulation of protein activitory cascade
Parent terms: is a regulation of protein maturation
Regulates: regulates protein activation cascade
